Organism: Homo sapiens
Source: Probes & Drugs

Targets (11):
- POLB (DNA polymerase beta): biochemical pActivity 4.45
- ADORA2A (adenosine A2a receptor): biochemical pActivity 4.82
- EPHA2 (EPH receptor A2): biochemical pActivity 7.89
- ADORA3 (adenosine A3 receptor): biochemical pActivity 5.99
- PDE3A (phosphodiesterase 3A): biochemical pActivity 5.35
- ERVW-4 (endogenous retrovirus group W member 4): inhibitor; biochemical pActivity 5.94; cellular pActivity 5.92; drug target
- ALDH1A1 (aldehyde dehydrogenase 1 family member A1): biochemical pActivity 4.45
- ADORA1 (adenosine A1 receptor): biochemical pActivity 4.51
- MAPK1 (mitogen-activated protein kinase 1): biochemical pActivity 5.25
- GAG-POL: biochemical pActivity 4.85
- LMNA (lamin A/C): biochemical pActivity 7.45

Compound: NEVIRAPINE
